# dpy-27 (Chromosome condensation protein dpy-27)

Organism: Caenorhabditis elegans
Source: GTRD 18.06
Method: at least one ChIP-seq meta-cluster of the factor in the promoter, -1000 to +100 bp from the transcription start site

Bound genes (2911):
cnp-3, C40C9.7, C40C9.13, T10B5.3, F55F3.9, idhb-1, sym-4, mir-73, sma-9, C16B8.t1, C09B8.17, F59D12.10, sup-5, rde-8, T14F9.9, idpp-11, pcca-1, C18B2.4, ZK154.6, C30F2.6, 21ur-15624, F59F5.9, Y7A5A.7, D1005.4, F02D10.t2,
inx-3, R11A5.6, F46F2.9, F15A8.12, rig-1, tsct-1, F55E10.10, F16F9.18, rte-1, gln-1, F14B8.t1, R04E5.13, F52D10.11, C11E4.14, T06G6.15, H28G03.7, meg-3, plc-1, T28B11.11, F52B10.20, F28H6.t6, kola-4, ifa-1, F09C8.6, ZK402.2,
C53C7.t2, F26E4.16, F02C12.1, ZK867.11, C53C7.7, C15C7.12, unc-7, AH9.6, R04B3.1, C24A3.10, vps-52, F28H6.t1, C02B4.t2, K01A12.t4, his-3, C43G2.26, C29F7.2, F56F10.8, R09F10.15, elt-3, C27H6.5, ifet-1, twk-28, ZK899.5, T01C1.7,
sls-2.2, aak-2, comt-1, F49H12.10, clh-5, sel-10, F56E3.17, C43H6.4, grd-1, T14F9.2, apt-9, C28G1.2, D1073.3, C07A12.14, myo-2, sec-15, C53B7.9, C02B4.14, F48E3.6, adm-4, F19D8.9, R09A8.7, T14F9.20, F47E1.13, F52H2.10,
K02A4.4, F01G12.16, H03G16.5, C49F8.6, F48F7.6, sec-22, lon-2, tsp-6, cdo-1, C25F6.25, Y37A1B.330, sto-5, col-72, D1046.11, Y81B9A.2, C16H3.3, C56E10.6, D1009.7, C18B12.9, mksr-1, his-40, rhgf-1, psa-3, rpl-15, T05A10.8,
T21B4.18, dyn-1, F19C6.2, K08B5.4, W04D2.4, F26E4.14, T27A10.2, C34H3.11, C16H3.7, C23H4.11, soc-3, T13H2.9, F02E8.7, ZC374.2, K07C5.3, lsy-2, daf-12, F46C8.12, T08D10.5, ZK721.6, C18A11.t1, T18D3.13, C25F6.t3, emre-1, T25B6.10,
ZK867.14, F02D10.11, C38C5.2, daf-19, mfsd-13.1, sym-3, sid-5, C11E4.9, F28H6.t2, F49E10.15, H03A11.5, mir-51, Y24D9A.10, R08E3.11, egl-15, 21ur-14348, cutl-21, C01C10.2, mff-1, let-7, C07B5.8, F39C12.8, mdt-26, tbc-11, mocs-1,
C46C2.8, F42A6.6, nhr-1, kqt-1, F17A2.13, C44H4.12, F19D8.10, 21ur-15536, ZK470.7, F09D5.8, F49E10.19, C25A11.2, jmjd-3.2, Y25C1A.8, T26C11.4, Y59E1B.5, acs-17, hrg-1, T10E10.11, plp-2, C25F6.27, K09E3.7, ZK867.18, gcy-11, flwr-1,
F19D8.2, F26A10.20, F31F6.15, nhr-3, K09F5.9, F46G11.4, R04E5.t4, F25F6.t2, C14B9.t2, eat-20, C05E7.t2, W04G3.14, prmn-1, C45B2.19, rsr-1, F43E12.3, F14B8.8, lact-7, T03F7.14, lbp-1, ets-5, T28D6.13, sor-3, R12H7.6, K09C4.10,
vab-3, F52D10.8, C34E7.6, C04A2.t1, his-38, H03G16.3, T22E5.6, acd-3, ZK154.t5, F14F3.10, rpl-18A, K11E4.1, T02C5.7, adm-2, F54B11.5, abu-12, H13N06.9, M03B6.1, T08A9.16, B0393.10, ZK994.t2, F48B9.12, C33D12.13, C07A12.17, reps-1,
F42D1.4, T01B4.t3, exc-1, K11H12.12, C34H3.23, F54E4.2, lron-13, F35A5.10, tag-294, R11G1.7, K02B9.10, plpp-1.3, C41C4.11, T25D1.3, zfp-3, ZK154.t3, C34D10.1, ZC506.1, K02B9.8, zipt-7.2, fbxl-2, 21ur-7825, C34E7.7, 21ur-944, Y38F2AR.16,
F25D1.11, H09I01.2, F52B10.12, C33G3.10, pak-1, cut-5, F42F12.14, hsp-60, F08D12.12, C17G1.13, H02F09.3, lias-1, kin-2, atx-2, ser-1, F57G12.12, F09E10.10, 21ur-11978, F46F2.12, W02H3.t1, C27H5.9, Y75D11A.3, T23F2.11, W03G11.14, F59C12.10,
aex-3, Y62H9A.7, C15H9.12, ZK867.5, ztf-13, ncr-1, F52B10.8, cogc-3, H30A04.12, ric-19, C14F11.14, R11B5.4, F52D10.12, sqd-1, lmp-1, egl-13, tsp-16, kin-29, C09B8.14, F32A6.t1, T10B10.t2, fkh-2, F49E10.21, fubl-3, C53C7.5,
21ur-14027, ctbp-1, nlg-1, rpl-41.2, tbc-18, F11D5.10, ZK899.t1, B0395.t1, unc-115, cdc-48.1, cas-1, F16H9.5, skr-21, Y40A1A.1, W01C9.6, F17A2.t1, acdh-7, F57G12.8, K09A11.t1, kola-2, R04D3.t5, set-16, dhhc-1, C34E11.20, T01B4.t1,
T21D9.3, T06H11.18, T14F9.16, C31H2.10, C34F6.18, col-41, R07D5.8, C18B2.3, B0403.12, F26A10.17, R04D3.2, F46C3.6, ugt-50, W01C8.12, F40B5.2, ddp-1, B0310.8, cyn-10, ruvb-2, C25F6.21, lst-5, K08A8.14, sek-3, T07H6.7, C11G10.1,
M03F4.13, T21F2.3, poml-1, F01G12.15, C04A11.t1, gly-13, T13H2.8, twk-21, T14G12.11, C42D8.14, R03E9.7, mct-6, ZK899.12, H40L08.6, M79.15, T18D3.9, jph-1, larp-1, F54D5.9, asns-2, toca-1, F35C8.10, W04G3.11, aat-3, F13C5.1,
F44A6.4, ZK899.10, F47A4.t1, C34E11.9, Y65A5A.t2, F20D1.3, fox-1, sec-61.B, C25A11.7, F43G6.10, wrt-9, ags-3, clc-2, R09A8.2, C52B11.5, C16B8.3, F35A5.t1, ZK813.5, F23A7.t1, F13D11.4, F48C11.6, tyra-2, F54E4.7, WBGene00007636, C11E4.6,
F02D10.10, tsp-20, hlh-19, abl-1, spp-21, mir-82, cah-4, lgc-53, C36B7.6, hrpa-2, F14B8.6, R106.6, F16F9.4, C25B8.8, C05A9.3, C53C11.1, rpa-2, ceh-1, F55A11.11, T27A8.8, ceh-30, 21ur-10547, W03G11.11, C11G10.3, C14F11.8,
nkb-3, T14G12.10, snx-17, ZK1193.7, T14F9.t1, Y15E3A.8, F55F1.11, F47G6.t1, R04B3.7, K07E3.1, ZK867.20, F45B8.11, hlh-13, C01C4.5, C34F6.7, F40F9.15, R11.t1, C25F6.t2, gly-12, F59F3.6, T07F12.11, hog-1, K11E4.7, mom-1, R09F10.14,
ife-4, D1046.t1, puf-9, T13C5.6, sdc-1, sdz-19, T28B11.24, rml-3, spr-3, cnk-1, K03C7.13, T19D7.6, igcm-4, R07B1.19, T14G8.2, dgn-1, din-1, C49F5.12, jmjd-3.3, C14A11.2, C35C5.20, F33C8.9, ZC64.15, C34F6.15, ZK470.11,
F48C11.5, F13D11.19, T18D3.t1, C54G7.14, his-68, 21ur-6740, C10A4.13, his-31, 21ur-2674, pgp-7, M163.13, pqn-87, rgs-2, ins-39, C52B9.15, T06H11.t2, F13E6.10, npp-8, M79.14, T07F12.1, M79.10, nduc-2, pcdr-1, K08B5.3, R11B5.2,
R02E12.11, C11E4.8, F53A9.7, F54C9.12, Y71H9A.9, F09E10.14, C31E10.5, R11.t2, adt-2, R01E6.18, epg-7, C14F5.11, F55G7.1, ttr-36, W03G11.8, dnbp-1, T03G6.5, linc-20, T14G12.8, W02H5.8, F59D12.12, C44C10.5, F41G4.10, F52B10.13, wrt-6,
C04B4.2, R01E6.13, atf-6, nas-10, F11C1.14, H06A10.t1, acr-10, T24D11.3, F08F1.20, rps-3A, F01G12.12, 21ur-13616, ndrr-2, F40E10.14, cox-5B, F09B12.7, C50H11.17, F59F5.8, xol-1, acp-1, T01C8.11, C05A9.5, ZK867.16, F49E10.9, rbm-25,
Y102A11A.15, aco-1, lam-2, F41D9.12, R07E3.6, F41D9.t1, set-21, F44A6.7, F59D12.13, Y34B4A.2, C53C11.5, T14F9.18, sfxn-2, F53H4.6, ZK54.3, F38E9.4, C34F6.5, Y57G11C.1145, T22B7.20, F54C9.14, AH9.1, F52H2.t1, ZK470.10, R07E4.9, C25A11.9,
C52G5.t1, Y37E11AM.2, H41C03.3, 21ur-14806, F46H5.9, ZK678.t1, K11H12.13, F48F7.3, F59D12.9, F48B9.8, T01B10.12, M60.15, mir-56, gem-1, linc-103, F54F7.t2, top-2, F40F11.5, col-166, T04C10.9, unk-1, txdc-12.2, F47B7.12, K08A8.27, col-183,
lpr-6, T04F8.13, K08A8.25, F47B7.11, aagr-4, usp-33, F22F1.t7, mir-4930, linc-33, mtcl-1, F56E3.11, F11A1.13, sir-2.2, K02D3.1, F58A3.4, C04C11.6, C12D12.10, C18H7.15, mir-54, twk-17, C01C4.3, C49F5.3, acox-1.6, ify-1, atg-16.1,
spp-13, F11D5.29, F52H2.14, T22B7.11, Y13C8A.4, T22E5.11, F57G12.t2, R02E12.t1, F28H6.t3, C31H2.7, F22F1.3, C15H9.9, C46H3.2, C53B7.10, 21ur-12105, M79.11, sek-1, asg-2, F54E4.10, DL2.1, Y41D4B.4, Y105C5A.1272, bcat-1, ttc-7, C25G4.3,
T25C12.12, T19C11.1, F09B9.5, aps-2, F31A3.7, C34H3.5, dpy-22, F46C3.9, ver-3, cutl-29, C07A12.16, memb-1, mir-251, cdk-11.2, F31F6.16, skr-19, ZK1193.6, W03G11.4, T22E5.12, sec-16A.2, R09F10.13, T22E5.15, F22H10.6, ZK867.10, rps-19,
F38B6.14, swsn-7, F40F11.3, linc-48, tmed-12, R04D3.13, ZC477.3, T01B10.8, pdi-6, rpn-11, Y71H9A.8, cyc-2.1, F46G11.17, F12D9.18, 21ur-15592, F59F5.7, F02G3.3, C05A9.10, C34E11.16, Y39G8B.2, nhr-91, T24D5.3, F45B8.7, fdx-2, F28B4.8,
F01E11.12, H08J11.13, col-173, C14E2.6, K02B9.6, C17H11.2, F52H2.12, C18B12.4, cct-8, F52E10.8, C16B8.9, F53B1.9, W06B11.6, klp-13, F09B9.t2, lin-15B, pqn-11, myrf-1, C41A3.9, C31H2.13, K08B5.t2, F41D9.t2, mir-47, T01C1.9, lin-18,
pfn-2, K08A8.4, stau-1, nrde-3, F56F10.t1, F09E10.6, sup-10, Y102A11A.14, F17E5.4, F45B8.15, ZK867.19, mup-2, F08G12.3, C23F12.6, F13E6.1, F57F5.7, gap-2, C31E10.t1, C17D12.8, F43E12.6, C18A11.10, T24H7.6, ZC13.11, ZK402.6, T07H6.t2,
linc-142, T10B10.12, B0344.t3, C52B9.4, Y17G9B.5, ZK813.9, F52B10.6, C11E4.12, ift-81, C04C11.15, Y102A11A.13, H40L08.1, C17G1.9, tos-1, C43C3.7, Y53F4B.48, F47B10.8, F52B10.9, R07A4.4, F46H5.4, F42D1.t1, rpl-24, ZC504.15, T07D1.11, T10B10.t1,
lgc-58, R04E5.16, C02D4.10, linc-15, W07E11.1, F47C8.8, K09E9.9, C03B1.9, F20B6.9, F38B6.20, F46H5.2, nas-38, F43C9.8, hpr-17, M163.t1, fipr-21, tps-1, ceh-40, C15H9.4, F43E12.4, csb-1, B0563.6, his-62, F01E11.3, pqn-65,
F12D9.t6, T25B6.t2, H35N09.t2, Y34B4A.15, F56F3.11, rab-6.2, epn-1, K05G3.6, F19C6.5, C34H3.19, Y39A1A.t1, Y64H9A.1, ham-2, C14B9.13, K09E9.4, F33C8.6, R03E9.2, mxl-3, mir-49, Y62H9A.14, madf-9, R160.3, C44C10.11, M163.15, W06B3.5,
C23H4.6, C06G1.15, chtl-1, M79.5, W03G11.13, mes-1, tap-1, M79.12, M02F4.11, mir-8196.1, K04E7.1, K02A4.3, ZK470.2, T14F9.15, C17G1.5, F15A8.14, F15G9.t1, W01C8.13, F41D9.11, ZK154.4, T04G9.6, dhs-27, flp-18, F35H12.1, ZK899.1,
Y72A10A.1, F47F2.1, igcm-3, ZK470.4, tsp-14, F13C5.5, F52H2.t2, C54G7.12, R11.3, F22B3.19, C14F5.9, linc-78, hsp-1, dnj-7, nhr-255, rfc-4, Y37A1B.333, kola-1, chst-1, F11D5.1, F54E4.15, syd-9, F52D2.6, cox-6B, C02C6.13,
F46C3.8, C27C12.1, F16B12.6, C52B11.7, T27A3.12, W03F8.4, sprr-2, W10G6.1, ZK816.8, Y62E10A.3, C18B2.5, pgp-10, ZC64.14, F20B6.7, slc-25A21, H03A11.12, R04E5.17, F43C9.2, F35B3.9, T23F2.2, T07F12.8, ift-43, 21ur-14152, cpr-9, W05B2.8,
T04F8.3, ajm-1, C44E12.5, F43C9.5, R11B5.6, K08A8.30, F54F7.12, 21ur-10890, T28B4.14, C28G1.9, ceh-41, Y39B6A.37, F42D1.7, C02C6.5, C30E1.t1, T27B1.5, F25H10.9, M79.7, alg-1, C02C6.10, F08C6.5, C41C4.15, hda-4, F11C1.12, ksr-1,
C11G10.11, alg-5, F13D11.18, apm-3, K04G11.8, C16B8.4, C44E12.4, Y51B9A.13, C54D2.18, C06A1.9, K02A6.3, T24C12.3, got-2.2, nssp-82, C14F11.15, C40C9.11, F25F6.4, col-9, F20D1.18, Y71H10A.4, C08B11.13, C25F6.20, C14F11.29, H13J03.3, F40E10.7,
F47E1.16, M7.15, ent-2, C47D2.4, C26B9.1, F11D5.8, ent-5, F32A11.1, ntl-11, F11D5.34, C14F11.17, C40C9.6, T21H8.11, H30A04.4, B0523.6, K02A4.t2, C53C7.t1, sex-1, rbm-39, C09G1.6, znf-474, F11C7.9, F32A6.12, F36G3.7, C33E10.1,
sms-2, T23G11.11, 21ur-4914, F56E3.13, lin-66, K08B5.2, B0348.10, his-63, F57F5.t1, F41D9.15, Y7A5A.14, T26C11.t1, stn-2, W01D2.3, F29C4.12, E03E2.t1, gcsh-1, H08J11.t4, H18N23.2, sng-1, C02B4.3, F25F6.3, F20D1.14, M03F4.11, C55B6.1,
F57G12.1, F10D7.5, idpp-5, F59D12.11, ppk-3, lsd-1, T07F12.7, utx-1, 21ur-10433, glr-6, grk-1, C05D9.10, F44E5.4, K05B2.6, F55A11.10, T22B7.7, ZK816.3, his-64, T04C10.6, lev-8, T01B6.9, ZK678.t5, mir-800, ZC449.10, C14A11.6,
Y62H9A.3, C34E7.8, C03A3.6, F49E10.20, F08G12.5, T14F9.21, eor-2, W03C9.9, linc-75, C26G2.11, fbxb-58, F16F9.7, C54G7.16, C35B8.6, algn-5, col-185, K02E10.10, F49E7.t2, T21B6.17, F48D6.4, F47F2.9, T01B4.t2, linc-22, T04C10.10, R03E9.9,
F11D5.13, C33E10.3, F22A3.16, B0272.3, pkhm-2, K02A4.9, C46C11.5, frm-3, F59C12.9, F46G11.11, rga-8, sorf-1, F52B10.11, F48C5.2, slt-1, F08G2.13, R07E3.4, C27C12.4, trap-3, vps-45, F47B10.11, dhhc-10, C07B5.9, npp-3, C06G1.t2,
fah-1, F53B3.12, F08F1.19, alh-13, F41D9.2, C02B8.11, C29F7.t3, his-37, T21B6.16, C54H2.7, xtr-2, F28B4.1, srv-21, K01A12.t5, H06A10.3, sul-1, C12D12.7, Y38F2AR.14, R11B5.t1, F19H6.8, F34H10.t1, glit-1, T08G2.4, ife-3, gldi-2,
C25F6.t4, F40E10.11, rol-6, ZC64.10, T03G11.19, F46H5.7, C18A11.t2, F44E5.5, C06G1.13, rte-3, M02F4.t2, F08G12.1, rund-1, ZK1193.9, bet-2, T10B10.11, T21B4.19, K08H2.4, K03C7.6, F11D5.17, cdf-2, syg-1, C11E4.16, tatn-1, F18G5.8,
pcrg-1, ttr-37, C31H2.6, F46C8.8, chup-1, Y34B4A.7, ptr-4, F52D2.7, Y102A11A.3, W03G11.17, dhhc-9, C17H11.1, T21B6.14, ZC504.14, F25H10.8, nhr-48, T24D5.11, linc-100, sod-3, acl-5, rsef-1, F48E3.9, pag-3, F39D8.6, C29F7.t1,
C03A3.1, F22H10.5, C35C5.16, F46H5.5, C04G6.12, efhc-1, F52D10.10, F52E10.7, R07B1.21, C34F6.9, 21ur-4312, C42D8.9, M153.3, W06B11.10, K07D4.2, T22E5.13, T19D2.5, C14H10.3, W04G3.15, tag-123, F23D12.t1, F28B4.4, T08A9.15, C41G11.6, T07H6.8,
syx-6, F16F9.9, B0403.5, C41A3.4, rpr-1, ZK470.9, T21D9.5, T19F4.6, nhr-173, T22E6.1, T06H11.17, tent-5, M03F4.12, F28H6.9, K02E10.6, mlc-1, C16E9.29, mir-84, ZC13.1, F55G7.t2, nas-39, F43E12.5, ced-8, F31F7.6, F01G12.14,
T28B4.t1, F22F1.9, F47E1.1, 21ur-13952, K08A8.28, F52B10.15, dlg-1, T21B6.9, bbln-1, eelo-2, C52G5.2, pigx-1, Y51H4A.939, F57C7.12, F38E9.8, Y95D11A.4, 21ur-14419, Y7A5A.2, C53B7.11, C24A3.2, F47C8.2, C25F6.29, C25F6.t1, F56E3.10, Y37A1B.337,
paf-2, R04D3.t2, F41G4.11, mek-1, R08E3.3, acr-2, rsd-3, AH9.3, unc-58, scd-1, cest-8, unc-84, cpg-19, F11D5.27, C27C12.8, M03B6.5, K02D3.5, chmp-7, T03G11.9, F13D11.14, C10A4.12, mab-7, C48C5.t1, T25B2.2, T24D8.10,
ZC504.16, F52G3.4, C26G2.4, lgc-21, F17E5.2, pfk-1.1, W06B3.3, cest-16, F45B8.19, C17C3.22, F59D12.3, R04E5.8, lgc-47, Y57E12AL.6, mdt-1.2, sdc-2, M79.6, K01A12.t2, F57G12.2, his-24, K02G10.9, arrd-23, unc-98, F30H5.4, F55A4.12,
C16B8.t2, ZK867.6, let-70, rme-6, C24G6.10, K08F11.7, C55C3.72, C25A11.5, F09F9.9, rbc-1, C05C9.8, F39B1.t2, 21ur-1645, T22C1.14, C33G3.12, K10H10.11, H22K11.12, pgp-6, C18A11.11, 21ur-14983, B0395.8, nfya-1, M117.11, R07E4.5, C16B8.t3,
C44C10.10, F52B10.18, ZK265.10, F16F9.12, H13J03.2, dgk-2, pccb-1, ZC64.7, tba-9, 21ur-1261, W06B11.8, F49E10.26, F52B10.16, C04F6.8, eat-17, K06A9.2, F53H4.4, glb-16, H30A04.10, C04A2.11, his-61, C11E4.13, C25F6.13, ZC455.t1, F52D10.7,
hsp-2, nhl-2, zmp-5, F11C1.7, Y7A5A.t3, F54B11.8, ifd-2, M153.8, ncam-1, W01H2.7, lnp-1, F02D10.6, 21ur-9719, C53C11.7, T23E1.5, F12D9.3, T22E5.9, 21ur-14023, tag-340, immt-1, F57G12.5, T09B9.4, dao-4, B0198.8, C25F6.26,
M163.12, F11D5.28, F46G11.18, mai-1, D1073.2, F43B10.1, ttr-20, hst-2, pqn-39, fbxa-90, test-1, F58A3.6, D2021.5, lin-54, sto-4, klc-1, C07A12.9, ZK402.1, 21ur-4225, C05G5.1, T03G6.t1, nhr-23, F23D12.9, wshc-2, nhr-137,
R106.8, 21ur-12013, T14F9.14, eef-1A.2, K08A8.12, rei-2, F01G12.9, pbrm-1, H08J11.9, C02D4.8, F31F6.1, C39D10.t1, C31H2.11, F47C8.4, C41G11.18, F56F10.10, ZC64.5, nlp-67, H22K11.8, Y71H2AM.20, F49E10.2, F11D5.33, cal-5, T01B4.7, E01H11.6,
F52H2.11, Y13C8A.3, sad-1, C14F5.10, R08B4.3, C41A3.8, F54E4.13, K02E10.5, 21ur-12119, C41C4.9, T06F4.11, C35C5.14, F53B3.10, Y75B12B.12, sup-7, cTel55X.1, F38B6.17, C41G11.1, T26C11.10, zig-12, nra-3, C04C11.5, C03A3.2, C04C11.18, C53C7.t3,
T06C12.16, lin-14, ZK994.7, apy-1, C05G5.9, glt-4, B0403.10, sox-2, F54E4.17, F02G3.6, C40C9.8, Y54G2A.69, che-2, C14F11.31, C25F6.6, sre-23, taf-11.1, mtm-5, H03A11.9, set-6, B0395.3, H08J11.6, F14B8.9, R09F10.8, T14G11.1,
pdi-2, hsp-43, F47E1.15, C25F6.1, linc-34, C25F6.22, F09D5.3, B0403.13, R04D3.t3, fbxa-222, nspc-17, H05G16.3, R04A9.7, mir-353, col-180, T06H11.t1, Y37E11B.t2, rpl-35, F52B10.14, F25F6.2, C05A9.6, K02B9.7, srv-7, meg-2, inx-2,
K11G12.6, ZK1086.5, H01A20.3, C41G11.8, K08B5.8, F14F3.5, linc-118, F46G11.t1, F41D9.14, C37A2.t1, F56F10.2, ZK973.8, F49E10.13, H03A11.2, R04E5.t6, mig-2, F09C8.4, C02D4.t1, F25F6.t1, K09E9.3, C05D9.4, F48F7.5, prx-3, F08B12.7, K04C1.2,
Y37A1B.331, col-170, C16E9.14, 21ur-14870, C02B4.t1, sup-28, K10B3.1, T06G6.13, C02C6.6, metl-9, C06G1.9, M02A10.1, F45B8.16, ZK816.9, F54E7.11, M02F4.12, F53B3.3, 21ur-8623, 21ur-9313, ucr-2.2, K06A9.3, Y34B4A.13, F01G12.t1, smcl-1, C09G1.2,
syx-2, C06G1.t4, Y37A1B.332, F08G2.5, C40H5.t1, T04F8.15, C02B4.6, C07A12.13, C17H11.6, C02D4.11, spas-1, T06F4.8, coel-1, F45B8.14, prdm-14, K11E4.t6, irg-7, hlb-1, F49E10.4, F39B1.t1, sams-1, F11D5.21, H08J11.8, K08A8.5, C41G11.19,
F54E7.10, T07H6.t1, mir-392, C02C6.11, cysl-1, 21ur-10665, F29C4.t1, K09C8.11, ZK380.t2, T28D6.10, mut-15, cnnm-2, C09B7.2, mrp-4, R09G11.3, gfi-3, ceh-89, acl-12, pxn-2, C35B8.3, cka-2, T25C12.6, C04C11.16, C06G1.10, C25F6.10,
F22F1.6, F40F4.7, ssb-1, C34H3.15, C33D12.17, ekl-5, AH9.7, W03G11.19, K09F5.14, 21ur-14662, srdf-2.2, Y12A6A.1, F32D8.13, ergi-3, C54D1.9, C54D1.10, mir-75, tbc-13, F57G12.3, K09A9.9, 21ur-2361, H08J11.12, gid-2, F09B9.t1, C30G4.4,
T08D2.2, Y71H10A.3, mam-1, Y57G11C.1141, F12D9.t3, C46C11.3, tmem-135, bltp-3B, F54D5.22, hmp-1, unc-78, C05C9.9, K01A12.9, cdk-4, Y24D9A.9, W03G11.15, F11A1.t1, F44A6.5, mir-2221, C11E4.11, F59C12.7, Y71F9AM.7, B0310.2, C14F11.22, F49E7.t1,
F28C10.3, F54D5.18, T01C1.t1, ain-1, hpk-1, lst-6, mua-6, ubr-4, T03G6.1, egrh-1, C08A9.3, ivns-1, F28H6.8, ZC504.11, 21ur-9015, C35C5.10, T21B4.t1, hsr-9, C40C9.10, dmd-4, C33G3.11, Y57E12AL.1, sft-4, C35C5.13, pcyt-2.2,
C02F12.t1, aakg-4, R11B5.9, F59F5.10, pix-1, rpl-11.2, rgs-9, ser-2, srpr-2.2, git-1, M163.10, mdl-1, B0310.12, C02C6.4, Y102A11A.16, H03A11.4, wip-1, C05D9.3, C09B8.4, H40L08.2, F48E3.t1, T06F4.20, C07A12.19, K04C1.3, F14D12.10,
ptr-24, F46C8.17, piki-1, F44A6.8, Y7A5A.t2, trap-2, F53B3.6, F02D10.15, T18D3.6, T08G2.7, T14B1.4, C02D4.15, C02D4.5, lgc-11, F57G12.10, F45B8.17, F52B10.22, K02A4.11, enri-2, dhs-25, dhs-30, D1025.10, B0403.9, gst-27, hil-7,
WBGene00008668, mig-13, F45E1.8, gyg-1, F09B9.6, ZK377.10, F09F9.7, 21ur-14097, F28H6.4, C07B5.2, ZK380.5, C23H4.12, F26A10.10, C24G6.12, tmem-39, rpl-3, C42D8.19, lelo-3, T27A3.9, syd-2, F19G12.9, R04A9.9, W03G11.7, mir-5549, apa-2,
C06E2.12, T22B7.16, ztf-14, rab-14, F09A5.10, Y102A11A.9, F45B8.12, cpd-2, K09E9.5, K09C8.t1, jkk-1, H13N06.10, fln-2, H08J11.11, K10B3.5, sec-3, F39C12.1, sdpn-1, akt-2, slcf-1, sls-2.4, pifk-1B, F12D9.11, F09A5.3, smu-1,
F56F3.10, WBGene00021577, Y59A8B.24, crn-4, Y7A5A.t1, C14H10.5, C05A9.8, F15G9.5, M02E1.1, sma-5, dhs-28, C46C2.12, K09C4.1, Y46G5A.42, C05D9.11, ZK1193.8, Y71F9AR.2, tmbi-4, pat-9, F55F3.8, ZC64.16, F46C8.11, nspc-15, Y57A10A.38, Y15E3A.15,
C14F11.20, vha-15, 21ur-14519, phf-31, WBGene00016041, ZC8.6, pdi-3, R193.2, ddr-2, F56F10.7, F59D12.5, C07A12.11, R09A8.6, F15A8.11, C05A9.11, mrp-2, rpl-12, frpr-7, T22B2.9, 21ur-12712, pek-1, C06E2.11, K03E6.8, R04A9.t1, sups-1,
R01H5.t1, hsp-16.11, M03B6.3, srg-46, gmeb-2, nhr-32, F19H6.t1, C04C11.13, W04G3.5, T08G2.6, T25G12.1, sym-1, nhr-25, R02E4.3, T25G12.15, K03C7.8, Y37A1B.336, sto-1, lgx-1, K06A4.t1, C29F7.3, R08E3.9, T21H8.8, C41G11.15, ifa-4,
F40F4.10, F52G3.5, Y16B4A.3, mtpn-1, acbp-3, F13D11.9, taf-3, C42D8.t1, nfki-1, C39D10.5, cdf-1, fbxa-141, oga-1, F09D5.10, 21ur-1247, ceh-36, egg-5, F41D9.t3, F47B7.2, F02D10.14, dhhc-14, Y41G9A.13, K02B9.9, vhl-1, C29F7.t2,
C34E11.2, lin-9, fbxb-114, bar-1, ZK154.8, 21ur-15500, T25C12.7, F57C7.8, K08F11.6, his-71, F31A3.3, sel-12, F35B3.7, C52B11.4, B0416.10, F39H12.5, tmem-145, C33G3.9, W03G11.16, F46G11.19, lido-6, Y60A9A.3, osm-5, C54H2.10, H35N09.2,
Y13C8A.1, C06G1.7, R173.7, C52B9.16, K09A9.6, srpa-72, K08A8.19, Y7A5A.13, T08G2.5, T07F12.10, lim-6, elt-2, T04C10.7, tag-52, mir-55, R01H5.2, hst-6, clec-266, C07A12.12, Y43F8C.22, F48B9.11, C43H6.6, Y48D7A.1, syg-2, K05B2.2,
his-4, C04C11.10, C05D9.12, eef-1A.1, F47G3.8, F47E1.9, C33A11.2, M57.3, F59F3.10, H01A20.4, C06G1.t1, kin-20, C18B12.11, F45E1.12, linc-155, K08B5.t1, H28G03.8, nuc-1, nck-1, T23E7.2, C05G5.5, sli-1, F56C3.1, F57C7.7, smf-1,
sru-48, W01C8.5, ZK643.9, C14F11.11, tra-4, C24H10.2, vang-1, W06B11.7, cebp-1, mdt-6, F19C6.9, C02B4.13, F49E10.8, H20J18.2, Y62H9A.12, mltn-13, R04E5.t2, let-4, F45B8.9, sul-3, F09B12.5, spp-22, ZC373.5, C54D2.12, gmap-1,
C34E7.5, ZK867.7, lips-1, 21ur-13260, F45E1.13, K02H8.5, lst-2, F15G9.t2, C14A11.5, F52H2.1, C43C3.11, C53C7.6, F39B1.5, C44C11.t2, F27D9.9, F20B6.1, F12D9.t4, C44C1.1, W03G11.t1, K12H4.5, acl-1, B0334.12, M163.16, ZK377.7, T04C10.8,
C25G6.3, phf-34, C40H5.13, spp-14, C31H2.5, T25C12.8, acs-22, F23D12.2, T04F8.9, F47G3.3, thoc-5, B0198.10, Y73B3A.4, F02G3.5, linc-58, C28G1.t1, T27A8.7, lrk-1, T24D8.14, lgl-1, snrp-40.1, zchc-1A, C51F7.3, tbb-4, C05G5.7,
C41G11.11, idh-2, T21D9.6, hpl-1, F52B10.3, ref-2, mrp-3, dgn-2, F39H12.1, C30E1.9, C49F8.13, F55F1.9, T04F8.2, M79.9, mir-271, F47A4.7, drap-1, WBGene00018570, F42E11.6, C07A4.4, unc-6, gpa-12, iff-2, C04C11.1, R08B4.6,
C34H3.18, pfd-3, C42D8.17, F54B11.9, got-1.2, ZK678.t2, pqn-18, F28H6.6, lron-3, 21ur-12348, Y102A11A.12, Y102A11A.17, D2021.6, 21ur-10341, F12D9.t1, Y70D2A.4, F40E10.9, F15A2.12, K02G10.13, C09B7.3, B0344.t2, C34E11.8, 21ur-15115, gob-1, sdn-1,
glr-8, 21ur-15210, C26B9.3, T01B4.5, maph-1.1, T01B4.3, F47B10.10, ncs-4, C25F6.18, chd-3, C48C5.t3, ttyh-1, C14F11.t1, C24A3.11, K08B5.7, M60.6, F07G6.9, F39D8.3, rps-12, Y37A1B.335, R01E6.2, sec-61.G, mir-239.2, C45B2.9, T03F7.8,
twk-5, T04G9.9, unc-97, T27A8.2, nhr-241, F52E4.11, nkat-3, 21ur-13751, F11D5.20, mrck-1, T06H11.6, F31F6.9, F47E1.t1, F53B1.2, F16H9.4, C14A11.9, T23C6.4, 21ur-12120, F46H6.7, mig-15, K08A8.15, nhr-47, wrt-4, rps-28, C11E4.15,
rpl-22, F47C8.7, F52D10.9, lin-25, D1007.20, C33D12.10, F01G12.17, F49E2.5, M163.8, H30A04.9, rtw-5, sec-61.A, rps-10, kin-1, F40E10.5, noca-2, Y7A5A.11, C41G11.20, gas-1, F38B6.10, F18H3.1, hsd-2, daf-3, T21B6.13, T24B8.12,
tsp-21, K11E4.9, H03A11.10, fib-1, C17G1.11, F08F1.15, suca-1, ZK867.8, gcy-33, ZK377.5, F35B3.8, F15G9.8, F46C3.7, ZK867.4, lact-1, T10B10.4, C33D12.14, F11A1.t2, rgs-7, K06G5.3, T20F7.1, C05C9.5, T21H8.10, cyn-8, F23D12.10,
drr-2, C34H3.12, T23G11.12, F59C12.t2, T21B6.11, H42K12.3, C17H12.2, C12D12.3, F08F1.t2, mans-3, alh-10, F12D9.12, F42D1.5, C40H5.2, C15C7.4, T01B4.6, VF15C11L.1, C05E11.9, fbxa-97, F31B12.t1, hex-3, mec-7, C03H12.1, tag-275, tyra-3,
WBGene00018086, 21ur-12945, sur-7, T04G9.4, F45E1.9, C54G7.11, 21ur-15476, nhx-5, F32E10.10, fbxa-190, T03G11.14, C40H5.10, mrpr-1, F49H12.3, C05E11.16, K05G3.t1, asb-2, F09B9.7, F41E7.9, mir-1829.1, pmlr-1, F41B4.3, pdp-1, hum-4, F49E10.23,
C41G11.7, F55F1.8, dyf-11, F13D11.3, ile-2, cest-3, snx-1, Y65A5A.t1, F17H10.t1, srd-44, rig-3, F22F1.t6, nucb-1, mig-23, F13C5.2, T01C8.10, fkh-9, M03B6.4, efn-3, C11E4.t1, C43C3.8, calu-1, F56C3.t1, W05H9.3, unc-96,
C03F11.t1, F21G4.1, F52E10.t5, T25C12.11, clc-7, spat-3, tth-1, F33G12.t1, F35A5.8, F11C1.13, linc-43, F31F6.11, H08J11.3, ubql-1, C11H1.9, Y22D7AL.10, phf-33, F47E1.8, H08J11.t5, Y75B12B.11, gst-42, mboa-3, T24B8.22, C49F8.10, his-60,
21ur-13424, K11E4.t3, C18B2.8, nhr-71, C47C12.8, his-32, nlp-76, C34E11.15, C07D8.6, B0302.4, apb-1, gpx-5, R04E5.t5, W09G10.t1, R193.5, F59C12.t3, 21ur-8889, lfi-1, F02C12.3, npr-18, ZC449.t1, K02H8.4, act-4, M03F4.10, F17H10.1,
dhs-8, F20D1.13, K05B2.9, K02E10.4, C33G3.6, cdh-9, F47G3.6, gpn-1, pmpl-1, gei-15, K09F5.12, sprp-4, K05B2.7, F22F1.t5, let-2, F56E3.9, C36E6.11, sls-2.1, ZC449.1, tnt-2, C23H4.9, ergi-1, trpp-9, mrp-1, F23D12.t2,
gpa-9, T27B1.6, F21E9.2, rrn-4.8, C34F6.10, csq-1, efl-1, 21ur-13979, ZC64.12, F49E10.16, ppm-1.A, C09B8.16, C01B10.48, M79.2, K07E3.4, sem-5, Y16B4A.4, R04E5.t1, F42F12.t1, tts-1, B0344.5, meg-4, T27B1.3, R04E5.9, mig-38,
R03G5.6, D1053.2, F11D5.11, sel-7, WBGene00007069, F11D5.35, cids-2, vha-12, F46C8.16, C25F6.15, F49H12.8, R12E2.18, Y39A1A.29, K07C5.13, hst-3.2, linc-130, F13D11.13, C11G10.t1, K11E4.t2, F46G11.t2, smex-2, F57G12.6, F55F3.4, C41G11.14, C31H2.8,
F53B3.8, lin-32, sgca-1, gbb-1, ceh-93, R12H7.7, ZK563.9, mgrn-1, dnj-14, F26A10.19, inx-5, lpr-5, 21ur-13356, pde-4, Y105C5A.1268, T22B7.14, 21ur-15048, R03E9.8, rncs-1, F14F3.13, F53B3.11, D1007.22, C30F2.2, C53B7.8, R07E4.7,
F47F2.10, T01B6.10, K02E10.7, twf-2, vig-1, F15A2.8, T24D11.2, F59F3.9, C45B2.16, F52B10.5, C40C9.t1, F52B10.19, C25F6.11, mop-25.1, T01B6.8, F46H6.11, rba-1, ptrn-1, F13D11.12, K02A4.t1, C14E2.11, tnt-3, scc-2, C49F5.11, F52B10.17,
Y7A5A.19, fbxa-120, C49F8.5, F31F7.5, R04E5.t3, C04E7.t1, C35C5.17, T23F2.10, Y7A5A.9, F55E10.9, ZC504.8, K02G10.14, F46H5.3, K03C7.5, C23H4.10, linc-67, knl-3, C33E10.8, C25A11.10, imb-1, acr-12, C14F11.28, lev-9, cht-1, F23A7.6,
ttr-6, F49E10.10, C17G1.14, F45E1.11, sco-1, ska-3, T01B10.9, W01C8.11, dpy-23, ZK563.t1, B0344.3, T09B9.1, C40C9.3, F55D10.7, ZK154.t4, E01G6.11, F43B10.4, F57C7.13, ftt-2, F16F9.13, F54E4.6, F11C1.16, C46C11.4, C16E9.27, mir-81,
F55G7.6, F17H10.8, D1005.10, T26C11.9, mam-6, T13H2.7, F53A9.3, C34E11.17, ZK867.23, T19C11.3, K01G5.10, par-5, R07B1.15, F22F1.5, F40F11.6, F23H12.13, C39D10.15, K11E4.10, M163.17, C03A3.7, C34C12.2, W07E11.7, M163.19, svh-2, D1009.t1,
hil-3, Y71H9A.7, 21ur-11631, C03B1.7, ZC13.12, K08A8.23, mog-4, set-8, rbg-1, F54E4.14, R07B1.20, myrf-2, F02D10.12, gcc-1, T01B10.11, linc-54, K09F5.8, C18A11.12, F33C8.5, C23F12.4, T14F9.13, K09A11.1, cox-5A, R03G8.6, F14D12.8,
C40C9.9, mir-239.1, ZK563.10, dyc-1, rgs-6, pab-2, C48C5.t2, H28G03.5, blos-8, atg-2, T19D2.6, C45B2.6, adt-3, Y65A5A.25, M03A8.3, T18D3.1, K09E9.1, F28H6.7, spc-1, C11H1.7, mboa-7, C01C10.5, C43G2.25, Y39E4B.6, F09A5.11,
cytb-5.1, C02B4.9, rrc-1, hsp-25, mir-62, cnnm-3, R03G8.4, C03A3.t1, phip-1, K08A8.9, K05B2.8, mlc-2, D1053.4, taf-7.1, M60.4, attf-5, W06D11.1, C31E10.6, T24D8.11, anr-49, F19C6.8, mob-2, T14B1.5, 21ur-15445, M03A8.6,
F17H10.7, 21ur-15005, sls-1.9, F53H4.7, F26F4.14, his-59, T01C8.2, K08A8.16, mdt-19, F55G7.t1, F57C7.9, Y40A1A.3, mlt-9, C02D4.16, ZK377.6, F01G12.10, mrp-5, F09C8.2, H28G03.2, T24B8.7, F47F2.8, fbxb-85, C49F8.11, nas-15, tbc-1,
K06A4.13, 21ur-12946, R04A9.3, F55G7.5, K10C2.14, C36E6.2, B0563.16, F55F3.t1, C18A11.13, dnj-19, T24H10.1, 21ur-1722, K06G5.6, vha-8, C34E11.10, F19G12.14, F52H2.5, unc-1, T14F9.12, dao-3, F14F3.17, Y18D10A.3, Y73B3A.23, htt-1, T13G4.5,
K08A8.29, VB0395L.3, F52B10.10, T28F4.1, F38B6.18, H35N09.t1, C49F8.9, F56C3.7, Y55F3AR.2, W05H9.4, F33C8.7, C09B7.6, nspg-14, ife-2, ecps-1, C03A3.8, B0310.1, lido-3, C33E10.9, R07B1.17, ifta-1, Y49A10A.2, ZK563.8, uggt-1, pycr-1,
smgl-2, F55F3.t2, mir-74, sox-3, R01E6.19, F45E6.7, Y40A1A.2, wdr-5.2, wdr-54, C16H3.6, col-182, tasp-1, C16H3.t1, F38G1.t2, Y81B9A.1, tub-2, C43C3.9, W01D2.9, col-61, F02C12.9, W05H7.1, slc-17.1, M03F4.9, T04F8.11, C02B8.6,
C34H3.20, hyl-2, unc-27, pqn-51, hsp-3, sdha-1, M117.12, F40F9.14, sax-1, W01C8.14, C34H3.16, Y59E1B.t2, F12D9.7, rpl-7A, F59C12.4, R07B1.5, rabr-1, tsp-17, C33E10.10, T01B10.10, C54D2.8, nipi-3, F47G3.1, F47E1.2, famk-1,
C25F6.12, C04E7.7, mir-52, vwa-8, C52B9.13, F19C6.11, sav-1, T22B7.4, ZK899.2, ZK377.13, coh-1, nlf-1, Y15E3A.13, F55D10.4, T02E1.9, 21ur-9409, zig-4, C04A11.7, F48E3.11, C33G3.t2, E01G6.1, C27C12.10, F31F6.13, egl-30, K11H12.8,
C49F5.6, unc-18, D1046.6, H03E18.3, rnp-9, K02D3.4, atf-4, K09E2.3, F20D1.15, F46G11.20, Y39B6A.43, F59C12.11, 21ur-14151, slcf-2, C14F11.26, inx-1, F14F3.15, lpr-3, 21ur-15070, olrn-1, ZK662.5, Y94H6A.3, C51F7.4, C04A11.2, DL2.2,
C14F11.32, F31B12.3, F31A3.5, rps-18, vem-1, his-67, nhr-35, C40H5.14, F02E8.12, linc-90, cab-1, R01E6.10, F46C8.9, C02B4.12, K07E3.2, dnj-13, F14B8.5, C23F12.8, 21ur-7809, Y34B4A.18, C24H10.3, ZK899.9, pgp-14, F12D9.t2, C31H2.9,
F28H6.t5, K08B5.5, ints-4, sri-5, F11C1.11, C39D10.1, Y66C5A.2, T18D3.10, F43B10.5, C09B8.10, R144.16, M163.1, pqn-36, ucr-2.1, moc-1, bra-1, M02F4.t1, ZK154.5, ceh-31, madd-3, T06F4.1, Y66D12A.21, R08E3.6, hid-1, E01H11.t1,
F39F10.4, C04C11.8, nhr-40, R11.t3, F45B8.10, dim-1, cyp-13B1, lpr-4, W01H2.8, T01B10.14, C45B2.13, B0563.7, got-1.3, F47B7.16, T13G4.4, asna-2, F34H10.5, Y62H9A.13, serp-1.1, mct-4, asp-4, F49E10.17, F47B7.10, F16B12.4, pck-2,
E01G6.5, F13D11.7, F17E5.5, M02E1.3, C03B1.16, eel-1, PDB1.1, 21ur-15024, 21ur-15153, ccd-5, cest-26, T03G6.6, prx-1, ZK470.6, F36H1.17, C10A4.10, tag-278, C52B11.6, H08J11.t3, set-30, K03C7.4, F49E10.12, F59D12.7, F53B3.5, T14G8.3,
F08F1.14, F52D2.12, 21ur-6270, F02C12.10, selt-1.1, F47B10.12, set-4, nspg-12, M02D8.3, F46H6.12, F02D10.t3, C16E9.17, F08F1.17, C25B8.9, unc-3, T28F4.7, F39B3.4, C14F5.7, W06B11.9, fbxl-4, F55D1.3, F22A3.10, W01H2.11, tmem-218, F11A1.14,
M03F4.6, F55F1.2, C26C6.12, 21ur-14492, T14B1.1, acr-9, F41D9.7, E04F6.6, peb-1, dve-1, C23F12.7, pfut-1, R11B5.11, R160.11, suox-1, rme-4, K08A8.8, R07E5.16, ceh-39, T13H2.6, F31B12.6, T14F9.19, F40E10.12, mbk-1, F54E4.3,
C52B9.14, F11C1.1, R07E4.3, ipla-2, sucl-1, F54F7.t1, F34H10.7, R11B5.12, C49F5.9, F43C9.t1, cgef-1
